regulation of erythrocyte differentiation
Homo sapiens, Gene Ontology annotations

Any process that modulates the frequency, rate or extent of erythrocyte differentiation.

Identifier: GO:0045646
Synonyms: regulation of RBC differentiation; regulation of red blood cell differentiation
Parent terms: is a regulation of myeloid cell differentiation
Regulates: regulates erythrocyte differentiation
Child terms with annotated genes: regulation of definitive erythrocyte differentiation (2); regulation of primitive erythrocyte differentiation (1); negative regulation of erythrocyte differentiation (7); positive regulation of erythrocyte differentiation (33)
Aspect: biological process
Evidence codes: IBA biological aspect of ancestor; IMP mutant phenotype; ISS sequence or structural similarity

Genes annotated directly (5):
- CDK6 (cyclin dependent kinase 6): involved in, IMP PMID:12833137
- HSPA9 (heat shock protein family A (Hsp70) member 9): involved in, IMP PMID:26702583
- LYN (LYN proto-oncogene, Src family tyrosine kinase): involved in, ISS
- P4HTM (prolyl 4-hydroxylase, transmembrane): involved in, IBA
- SPI1 (Spi-1 proto-oncogene): involved in, IMP PMID:12833137

Further genes annotated to more specific terms (40):
ABCB10, ACVR1B, ACVR2A, ANKRD54, ARNT, BRD1, ETS1, FOXO3, GATA1, GLUL, HIF1A, HMGB2, HOXA5, HSPA1A, HSPA1B, INHBA, ISG15, KAT7, KDM1A, KLF13, LDB1, MAFB, MAPK14, MED1, MIMS2,
MIR221, MIR222, MIR486-1, NCKAP1L, PRKDC, PRMT1, RHEX, STAT1, STAT3, STAT5B, TAL1, ZFP36, ZFP36L1, ZFPM1, ZNF16
